# acetyl-CoA hydrolase activity

Organism: Canis lupus familiaris
Source: Gene Ontology annotations
Aspect: molecular function
Evidence codes: IBA biological aspect of ancestor; IEA electronic annotation

Catalysis of the reaction: acetyl-CoA + H2O = acetate + CoA + H+.

Genes annotated directly (2):
- ACOT12 (acyl-CoA thioesterase 12): enables, IEA; IBA
- ACOT8 (acyl-CoA thioesterase 8): enables, IEA

Identifier: GO:0003986
Parent terms: is a acyl-CoA hydrolase activity
